HOXD11 (homeobox D11)
Homo sapiens, ChEA3 tissue library, skin

Content: genes co-expressed with the factor in samples of this tissue

Co-expressed genes (300):
SAR1A, RP11-288E14.2, IFITM2, BICC1, CTTN, CHRM2, PIP4K2A, DNAJC3, ANXA2P1, SPCS2P4, ACTG1P11, ACTG1P2, FTLP2, RP11-234B24.6, LILRA2, ANXA2P2, RP11-12M9.4, ANXA2P3, TWSG1, HSPB3, RP11-64K7.1, FTLP3, EEF1GP1, TXLNA, EEF1A1P8,
ACTBP1, FAM114A1, RP11-9D8.1, EEF1A1P14, SLC25A5P1, RPSAP53, EEF1A1P38, FKBP1C, AC018738.2, RP11-85G20.2, HOXD10, GAPDHP70, HSP90AA6P, RP11-267J23.1, NDUFV2P1, PSME2P2, CALM2P3, EEF1A1P28, GAPDHP38, GAPDHP72, ACTBP2, SEC22B, SRP14, RP11-439L8.2, RPS16P9,
RP11-553P9.1, GAPDHP21, CAPZA1, CDK7P1, MYL12BP2, RPL7P50, RP11-466F5.6, RPL7P47, RPL21P7, CACYBPP2, RP4-725G10.3, RPL3P7, SDHD, LSM12, LYL1, RP11-69L16.5, EEF1A1P2, VAMP5, PSMC1P2, SRPRB, RUNX1T1, EEF1A1P22, RP11-169K16.8, RP11-175P19.2, RPL15P18,
AC067945.3, YWHAZP6, FTLP1, SKP1, GAPDHP73, RP11-100N21.1, CHP1, ARF4, TMEM263, GAPDHP69, EEF1A1P36, CACUL1, DEMA1, HSPA8P1, PXK, CTD-2063L20.1, GAPDHP64, GAPDHP71, NQO1, RP11-134K1.2, FTL, GAPDHP1, TBX15, GLT8D2, RP11-49K24.6,
EEF1A1P27, RNASEK-C17orf49, SNX5P1, RPL3P3, PHKG1, ARHGAP1, FAM171B, GLRXP3, GAPDHP74, CTC-543D15.1, NBPF17P, IL12B, GAPDHP65, RP11-278L15.6, PRDX3, ACTG1P21, DNAJC22, CNP, RP11-570G20.1, TMSB4XP4, EEF1A1P34, RP11-977G19.10, EEF1A1P29, IAH1, RPL15P20,
EEF1A1P9, RP11-26H16.1, RP11-778D9.4, CH17-12M21.1, ACTBP11, RP11-229P13.2, ACTBP9, ARID5B, RP11-118H4.1, CTC-260F20.3, SLC48A1, GAPDHP61, PRXL2C, EEF1A1P30, RP11-353H3.1, DPYSL2, ACTG1P19, TLR10, HNRNPCP4, RPSAP49, SGCE, RP11-111F16.2, PPIAP28, AC139143.2, PSMA3,
HSPA8P5, CYP8B1, TAPBP, NPM1P33, CYP3A43, EEF1A1P19, RPL5P17, C1GALT1C1, CNOT9, MAPK1IP1L, PPP1CB, MISO1, MTCO3P13, RPL21P111, ZDHHC8BP, GCNT4, C6orf62, SKA2, RP4-641G12.4, EMC4, RP11-69M1.3, RPL5P29, CTD-2542C24.2, CNEP1R1, RP11-566K19.12,
EEF1A1P25, RPL7P56, ACTG1P1, AP000620.1, CALU, FOXL2NB, ACTBP14, FTLP15, SERPINB6, GAPDHP58, BHMT2, TMEM35B, LDHBP2, TCIM, GTF3C6, NBPF2P, NPM1P48, RPL7P8, NPM1P34, RPL36AP15, BEX3, SYNJ2BP, SRSF6, RP1-40G4P.1, RAP2B,
OTUD6A, LRTM1, FTLP5, RP11-745O10.4, RP11-889L3.1, OSTC, MRPS36P1, RP11-79P5.10, COPB2, MARCKSL1P2, PIGK, NPM1P8, CTC-487M23.8, PHACTR2, TSPYL1, RP11-193H5.2, CIROZ, RP11-113D6.10, AP000436.4, PPP3CA, EIF4A1P4, ACTG1P12, PKIG, SMIM10, RARS2,
RPL5P30, DNAJA1P3, RWDD2B, RP11-500M8.7, RP11-253E3.1, RPS6P20, RP3-391O22.3, PAFAH1B2, GOLGA6L7, RNF7, FNIP1, EEF1A1P33, MORN2, RP5-988G15.1, MDS2, PHYHD1, ACTBP7, LAMTOR5, SNCAIP, YWHAZP5, RP11-114H7.1, RP11-362F19.2, TCAM1P, RP11-7D5.2, RPL5P8,
RPL21P129, SLC22A11, URGCP-MRPS24, TLK1, RP11-378G13.2, RPL7P6, NDUFA6, HSP90B2P, ACTG1P15, MEIS1, TEDDM1, MORF4L1, RPL7P33, TPMTP1, AC006386.1, AC012005.1, ADRA1A, RP11-24H1.1, GPX8, CAGE1, VPS29, CTSL3P, CNN2P4, CTC-512J14.7, RP11-305M3.2,
TUBAP2, SLC30A2, ACTG1P23, RP11-615I16.1, EEF1A1P12, STRN3, COPS6, DOCK8-AS1, TXN, YWHAZP2, IAPP, HOXA10, NPM1P5, ARL3, ECI2, MKRN9P, HSPA8P7, EXOC3L2, RP11-302I18.1, STAT2, IFT25, RP11-665C16.9, CFAP97D1, RND3, APOL2
